# SEPTIN7-AS1

Organism: Homo sapiens
Source: Enrichr library lncHUB lncRNA Co-Expression
Set type: genes whose expression correlates most with the named gene across public RNA-seq samples
Resource: https://amp.pharm.mssm.edu/lnchub/

Genes (100):
- SEPTIN7 (septin 7)
- THRA (thyroid hormone receptor alpha)
- TBC1D5 (TBC1 domain family member 5)
- SALL2 (spalt like transcription factor 2)
- PCDHGA11 (protocadherin gamma subfamily A, 11)
- KCNJ10 (potassium inwardly rectifying channel subfamily J member 10)
- KLHDC1 (kelch domain containing 1)
- DNAJC18 (DnaJ heat shock protein family (Hsp40) member C18)
- GPM6B (glycoprotein M6B)
- NDRG2 (NDRG family member 2)
- CASTOR3P (CASTOR family member 3, pseudogene)
- SYT11 (synaptotagmin 11)
- IQCK (IQ motif containing K)
- DTNA (dystrobrevin alpha)
- HEPN1 (hepatocellular carcinoma, down-regulated 1)
- NUDT3 (nudix hydrolase 3)
- TRIM9 (tripartite motif containing 9)
- PCDHGA4 (protocadherin gamma subfamily A, 4)
- HIPK2 (homeodomain interacting protein kinase 2)
- SPAG9 (sperm associated antigen 9)
- CLASP2 (cytoplasmic linker associated protein 2)
- ARHGEF6 (Rac/Cdc42 guanine nucleotide exchange factor 6)
- RAB41 (RAB41, member RAS oncogene family)
- ZDHHC17 (zDHHC palmitoyltransferase 17)
- KLHL32 (kelch like family member 32)
- PCDHGB2 (protocadherin gamma subfamily B, 2)
- ZDHHC15 (zDHHC palmitoyltransferase 15)
- RFX4 (regulatory factor X4)
- BBS2 (Bardet-Biedl syndrome 2)
- ZNF843 (zinc finger protein 843)
- HEPACAM (hepatic and glial cell adhesion molecule)
- PCDHGA8 (protocadherin gamma subfamily A, 8)
- FEZ1 (fasciculation and elongation protein zeta 1)
- GPR75 (G protein-coupled receptor 75)
- PCDHGB3 (protocadherin gamma subfamily B, 3)
- PPP2R2B (protein phosphatase 2 regulatory subunit Bbeta)
- GRIK4 (glutamate ionotropic receptor kainate type subunit 4)
- RND2 (Rho family GTPase 2)
- KIF1B (kinesin family member 1B)
- FMN2 (formin 2)
- APC (APC regulator of Wnt signaling pathway)
- WASF3 (WASP family member 3)
- CDKL3 (cyclin dependent kinase like 3)
- ZNF862 (zinc finger protein 862)
- PCDHGA1 (protocadherin gamma subfamily A, 1)
- GFAP (glial fibrillary acidic protein)
- FAM120C (family with sequence similarity 120 member C)
- SLC25A53 (solute carrier family 25 member 53)
- RFTN2 (raftlin family member 2)
- IGIP (IgA inducing protein)
- ANKFY1 (ankyrin repeat and FYVE domain containing 1)
- AHCYL1 (adenosylhomocysteinase like 1)
- ICA1L (islet cell autoantigen 1 like)
- ADCY2 (adenylate cyclase 2)
- ADCYAP1R1 (ADCYAP receptor type I)
- PCDHGA2 (protocadherin gamma subfamily A, 2)
- PCDHGB7 (protocadherin gamma subfamily B, 7)
- QKI (QKI, KH domain containing RNA binding)
- FAM168A (family with sequence similarity 168 member A)
- PCDHGA5 (protocadherin gamma subfamily A, 5)
- JAM2 (junctional adhesion molecule 2)
- MLC1 (modulator of VRAC current 1)
- ZMAT1 (zinc finger matrin-type 1)
- MTURN (maturin, neural progenitor differentiation regulator homolog)
- ATP1B2 (ATPase Na+/K+ transporting subunit beta 2)
- BAALC (BAALC binder of MAP3K1 and KLF4)
- PCDHGA10 (protocadherin gamma subfamily A, 10)
- PHYHIPL (phytanoyl-CoA 2-hydroxylase interacting protein like)
- PCDHGB6 (protocadherin gamma subfamily B, 6)
- SNN (stannin)
- PCDHGB4 (protocadherin gamma subfamily B, 4)
- POU6F1 (POU class 6 homeobox 1)
- PEA15 (proliferation and apoptosis adaptor protein 15)
- DNAAF9 (dynein axonemal assembly factor 9)
- LIX1 (limb and CNS expressed 1)
- DCLK2 (doublecortin like kinase 2)
- PCDHGA12 (protocadherin gamma subfamily A, 12)
- PCDHGA6 (protocadherin gamma subfamily A, 6)
- PCDHGA3 (protocadherin gamma subfamily A, 3)
- CLCN6 (Cl-/H+ antiporter 6)
- CDH20 (cadherin 20)
- GPM6A (glycoprotein M6A)
- AMER2 (APC membrane recruitment protein 2)
- GPRC5B (G protein-coupled receptor class C group 5 member B)
- SCD5 (stearoyl-CoA desaturase 5)
- PCDHGC5 (protocadherin gamma subfamily C, 5)
- NCAM1 (neural cell adhesion molecule 1)
- PCDHGA9 (protocadherin gamma subfamily A, 9)
- ZHX3 (zinc fingers and homeoboxes 3)
- PCDHGB5 (protocadherin gamma subfamily B, 5)
- SCHIP1 (schwannomin interacting protein 1)
- MAGI2 (membrane associated guanylate kinase, WW and PDZ domain containing 2)
- PCDHGA7 (protocadherin gamma subfamily A, 7)
- CTNND2 (catenin delta 2)
- RUFY3 (RUN and FYVE domain containing 3)
- TMOD2 (tropomodulin 2)
- DENND5A (DENN domain containing 5A)
- KCNN3 (potassium calcium-activated channel subfamily N member 3)
- PCDHGB1 (protocadherin gamma subfamily B, 1)
- KAT2B (lysine acetyltransferase 2B)
